Gene list: 523 genes upregulated by IAV-infection in mouse spleen
Species: Mus musculus
Database: Enrichr library COVID-19 Related Gene Sets 2021
Set type: gene sets from coronavirus studies: infection signatures, host interactors and screen hits
Resource: https://maayanlab.cloud/covid19/

Genes (419):
Ube2m, Styx, Klf1, Rcor1, Gpcpd1, Plgrkt, Cox7b, Zfpm1, Gbp7, Pip4k2c, Psmg2, Etf1, Stat5a, Eif4a2, Epb41, Xpo7, Cdk4, Sema4d, Fes, Dnajc15, Slc25a44, Lamtor5, Mki67, Serinc3, Hmbs,
Tfrc, Hmgb3, Pdlim1, Itpr2, Ythdf1, Mcm5, Uba7, Asns, Tmem208, Glrx3, Samhd1, Rbpms, Trim27, Prdx2, Memo1, Prdx1, Pcyt1a, Rhd, Clca1, Mns1, Tnrc6a, Cox5b, Ndufb9, Inpp5b, Cask,
Ube2l6, Rell1, Rnps1, Ubl5, Irf7, Sf3b5, Tcof1, Rrm1, Hltf, Abhd16a, Tyms, Cwc22, Rnf10, Eif6, Surf4, Tspan33, Dcaf12, Ankrd13a, Nup85, Ghitm, Cd5l, Ninj1, Pttg1, Chmp2a, Kit,
Top2a, Fbxw11, Eps15, Slc25a25, Kpna2, Cox6b2, Aebp2, Ccnb1, Gch1, Pbrm1, Rnf11, Tpi1, Aurkaip1, Pcna, Park7, Cd48, Pigq, Cdc6, Ptcd2, Prkcsh, Ahcy, Birc5, Plac8, Add1, Anapc1,
Ccr2, Ifit1, Casp3, Fcf1, Ddit4, Uba1, Slc20a1, Ubp1, Hint1, Abcb4, Chchd7, Gspt1, Tcf7, Slc38a5, Usp18, Nfe2, Ifi35, Pdap1, Msrb1, Hsd17b4, Ybx3, Rbm38, Ddx24, Ckap5, Pnp,
Qrich1, Nek2, Isg15, Smc2, Gtpbp1, Adsl, Cct5, Srsf2, Coch, Vps29, Mcm7, Ccnd3, Lsm7, Slc4a1, Cks2, Uhrf1, Arf5, Psmd5, Trim21, Foxl1, Chuk, Xpnpep1, Usp7, Cox7c, Psmc3,
Pik3c3, Sirpa, Mcrs1, Srsf3, Znfx1, Tmem38b, Nde1, Noct, Mrps11, Usp3, Spice1, Lmo2, Fbxo9, Fryl, Fth1, Ifih1, N4bp1, Cnpy2, Mapk1, Hnrnpa3, Arl6ip1, Etfb, Psmd9, Gfi1b, Lgals9,
Hdgf, Sft2d1, C1qb, Rgcc, Cdk5rap3, Dek, Zmiz2, Ubac1, Cybb, Mkrn1, Aifm1, Ccnb2, Map7, Pgd, Nup50, Alas2, Ezh2, Snca, Cyb5r4, B2m, Lmna, Tm7sf3, Mcm2, Alad, Dap3,
Ifit3, Acp1, Gbp3, Tuba4a, Rpap1, Fam32a, Ass1, Rin2, Fhl1, Rmdn3, Macf1, Cdk8, Gbp2, Cdkn2c, Pkm, Ssx2ip, Fam220a, Helb, Evl, Xpo1, Ssrp1, Tsr1, Rhag, Usf1, Abcf1,
Rrm2, Lmnb1, Isca1, Cers2, Fignl1, Rfk, Psmb1, Clic4, Tuba1b, Fahd1, Ddx19a, Gosr2, Ndufs2, Apoc1, Rfc4, Uros, Wdr26, Smap1, Laptm4a, Cdt1, Pfdn6, Fam117a, Kif22, Atp6v1c1, Scarb1,
Ntpcr, E2f8, Mafk, Eif3e, Bud31, Pole3, Rsad2, Epor, Arid1a, Tapbp, Usp24, Idnk, Sart3, Bcl2l1, Ak6, Rbm14, Fancd2os, Fkbp8, Suds3, Mx1, Slpi, Rps17, Daxx, Ank1, Tomm40,
Rps19, Pex14, Adar, Rcc2, Gypa, Capzb, Nutf2, Galnt4, Mcm4, Rad51ap1, Slc23a3, Pml, Ptdss2, Atp2c1, Tk1, Tmpo, Lig1, M6pr, Tbk1, Dck, Pola1, Emc8, Adam10, Psmb2, Stat1,
Tuba1c, Tal1, Cyth3, Apbb3, Fen1, Sprtn, Ndufb3, C1qc, E4f1, Mypop, Grina, Dpf2, Brox, Hspa8, Rhog, Clcn4, Rad23a, Ndufb6, Sp100, Snx2, Cdc20, Mrpl30, Elavl1, Hebp1, Fbl,
Lag3, Plxnb2, Nusap1, Nbr1, Minpp1, Timm17a, Mien1, Phb2, Hp, Bex4, Atxn2, Gucd1, Txnrd2, Trim25, Tap1, Ifitm3, Lypla2, Rnaseh2a, Sppl2b, Gzmb, Arpc1b, Rpn2, Ctse, Cd86, Irf9,
Actn1, Chmp4b, Prc1, Ogfr, Prpf8, Trafd1, Ralb, Mrpl39, Lrrc8c, Tpst1, Eif4g3, Psmd6, Aqp1, Efna3, Isg20, Ndufb8, Trmt1, Aldh1a1, Dnajb2, Plcb1, Tex261, Ifit2, Psmd1, Emc6, Slbp,
Copb2, Ppox, Mx2, Bpgm, Gadd45a, Otud4, Ly6d, Rps10, Nfatc2ip, Tor3a, Nudt4, Eif3m, Azin1, Ccnf, Idh3g, Lgals3bp, C1qa, Ifrd2, Bnip3l, Stom, Gclm, Hemgn, St3gal5, Gstm5, Siva1,
Cpne1, Rcc1, Cxcr4, Epb42, Kif11, Pla2g12a, Mgst3, Mat2a, Rb1, Inppl1, Urod, Elf1, Galnt11, Ap2a2, Capn5, Pabpc4, Mrps34, Specc1, Cdk1
